# Hematopoietic JURKAT BTO:0000661 Low coverage proteome bortezomib R1

Organism: Homo sapiens
Source: Enrichr library ProteomicsDB 2020
Set type: proteins with high abundance in a cell line or tissue by mass spectrometry
Resource: https://www.proteomicsdb.org/

Genes (135):
- SH2D1A (SH2 domain containing 1A)
- NIT2 (nitrilase family member 2)
- ZC3HAV1L (ZC3HAV1 like)
- TBX3 (T-box transcription factor 3)
- SERBP1 (SERPINE1 mRNA binding protein 1)
- DUT (deoxyuridine triphosphatase)
- CCT7 (chaperonin containing TCP1 subunit 7)
- RBBP4 (RB binding protein 4, chromatin remodeling factor)
- PA2G4 (proliferation-associated 2G4)
- FKBP1A (FKBP prolyl isomerase 1A)
- SREBF2 (sterol regulatory element binding transcription factor 2)
- EPC1 (enhancer of polycomb 1)
- SUMO2 (small ubiquitin like modifier 2)
- LEF1 (lymphoid enhancer binding factor 1)
- FAAP100 (FA core complex associated protein 100)
- ZNF428 (zinc finger protein 428)
- SATB1 (SATB homeobox 1)
- SIK2 (salt inducible kinase 2)
- ITGB8 (integrin subunit beta 8)
- YWHAE (tyrosine 3-monooxygenase/tryptophan 5-monooxygenase activation protein epsilon)
- PHF12 (PHD finger protein 12)
- ADAT1 (adenosine deaminase tRNA specific 1)
- RGL2 (ral guanine nucleotide dissociation stimulator like 2)
- CAPZA1 (capping actin protein of muscle Z-line subunit alpha 1)
- CD99 (CD99 molecule (Xg blood group))
- CDK6 (cyclin dependent kinase 6)
- STMN1 (stathmin 1)
- FBXO11 (F-box protein 11)
- CORO1A (coronin 1A)
- TPCN1 (two pore segment channel 1)
- POLI (DNA polymerase iota)
- FABP5 (fatty acid binding protein 5)
- YWHAQ (tyrosine 3-monooxygenase/tryptophan 5-monooxygenase activation protein theta)
- NUCLEOLIN (nucleolin multifunctional protein)
- HINT1 (histidine triad nucleotide binding protein 1)
- MARCKSL1 (MARCKS like 1)
- TTC21B (tetratricopeptide repeat domain 21B)
- FCER1G (Fc epsilon receptor Ig)
- LCK (LCK proto-oncogene, Src family tyrosine kinase)
- FUS (FUS DNA/RNA binding protein)
- RAC2 (Rac family small GTPase 2)
- SF3B1 (splicing factor 3b subunit 1)
- SFPQ (splicing factor proline and glutamine rich)
- PSMA7 (proteasome 20S subunit alpha 7)
- BARD1 (BRCA1 associated RING domain 1)
- HNRNPK (heterogeneous nuclear ribonucleoprotein K)
- RCC2 (regulator of chromosome condensation 2)
- HMGB1 (high mobility group box 1)
- GRAP2 (GRB2 related adaptor protein 2)
- TBCA (tubulin folding cofactor A)
- CFL1 (cofilin 1)
- PFN1 (profilin 1)
- SENP6 (SUMO specific peptidase 6)
- TRA2B (transformer 2 beta homolog)
- CCT8 (chaperonin containing TCP1 subunit 8)
- HNRNPA3 (heterogeneous nuclear ribonucleoprotein A3)
- LYST (lysosomal trafficking regulator)
- PAICS (phosphoribosylaminoimidazole carboxylase and phosphoribosylaminoimidazolesuccinocarboxamide synthase)
- STARD13 (StAR related lipid transfer domain containing 13)
- HNRNPL (heterogeneous nuclear ribonucleoprotein L)
- REST (RE1 silencing transcription factor)
- LMTK2 (lemur tail kinase 2)
- CASZ1 (castor zinc finger 1)
- TCP1 (t-complex 1)
- RAN (RAN, member RAS oncogene family)
- EIF4A3 (eukaryotic translation initiation factor 4A3)
- TNRC18 (trinucleotide repeat containing 18)
- SF3A2 (splicing factor 3a subunit 2)
- HNRNPH1 (heterogeneous nuclear ribonucleoprotein H1)
- ACTG1 (actin gamma 1)
- ZBTB2 (zinc finger and BTB domain containing 2)
- LDHB (lactate dehydrogenase B)
- MANSC1 (MANSC domain containing 1)
- HNRNPA1 (heterogeneous nuclear ribonucleoprotein A1)
- C12orf57 (chromosome 12 open reading frame 57)
- NONO (non-POU domain containing octamer binding)
- ABCE1 (ATP binding cassette subfamily E member 1)
- EIF2S3 (eukaryotic translation initiation factor 2 subunit gamma)
- KDM6A (lysine demethylase 6A)
- HSPA8 (heat shock protein family A (Hsp70) member 8)
- PHF21A (PHD finger protein 21A)
- HNRNPA2B1 (heterogeneous nuclear ribonucleoprotein A2/B1)
- DNAJA1 (DnaJ heat shock protein family (Hsp40) member A1)
- TUBAL3 (tubulin alpha like 3)
- SNX14 (sorting nexin 14)
- RBM8A (RNA binding motif protein 8A)
- LATS1 (large tumor suppressor kinase 1)
- THEMIS (thymocyte selection associated)
- SRSF7 (serine and arginine rich splicing factor 7)
- CBFA2T2 (CBFA2/RUNX1 partner transcriptional co-repressor 2)
- DDX5 (DEAD-box helicase 5)
- RPL15 (ribosomal protein L15)
- TNRC6C (trinucleotide repeat containing adaptor 6C)
- U2AF1 (U2 small nuclear RNA auxiliary factor 1)
- SRSF3 (serine and arginine rich splicing factor 3)
- TRERF1 (transcriptional regulating factor 1)
- ADA (adenosine deaminase)
- PTMA (prothymosin alpha)
- CHORDC1 (cysteine and histidine rich domain containing 1)
- PRDX1 (peroxiredoxin 1)
- BCOR (BCL6 corepressor)
- RPS27A (ribosomal protein S27a)
- GTF2IRD1 (GTF2I repeat domain containing 1)
- LARP6 (La ribonucleoprotein 6, translational regulator)
- TYMS (thymidylate synthetase)
- CCT3 (chaperonin containing TCP1 subunit 3)
- RPS19 (ribosomal protein S19)
- HNRNPD (heterogeneous nuclear ribonucleoprotein D)
- NDEL1 (nudE neurodevelopment protein 1 like 1)
- MTPN (myotrophin)
- PLXNA2 (plexin A2)
- RPL30 (ribosomal protein L30)
- RBM3 (RNA binding motif protein 3)
- ARHGDIB (Rho GDP dissociation inhibitor beta)
- YBX1 (Y-box binding protein 1)
- PCBP2 (poly(rC) binding protein 2)
- TMSB4X (thymosin beta 4 X-linked)
- ARHGAP39 (Rho GTPase activating protein 39)
- MSN (moesin)
- SNRPF (small nuclear ribonucleoprotein polypeptide F)
- AHDC1 (AT-hook DNA binding motif containing 1)
- USP40 (ubiquitin specific peptidase 40)
- ERH (ERH mRNA splicing and mitosis factor)
- STMN2 (stathmin 2)
- EVI5 (ecotropic viral integration site 5)
- PSMA6 (proteasome 20S subunit alpha 6)
- WDR1 (WD repeat domain 1)
- ID1 (inhibitor of DNA binding 1)
- G3BP1 (G3BP stress granule assembly factor 1)
- CNBP (CCHC-type zinc finger nucleic acid binding protein)
- MAZ (MYC associated zinc finger protein)
- CCT6A (chaperonin containing TCP1 subunit 6A)
- ANP32A (acidic nuclear phosphoprotein 32 family member A)
- CSPP1 (centrosome and spindle pole associated protein 1)
- METTL5 (methyltransferase 5, N6-adenosine)
